# ELF4 (E74 like ETS transcription factor 4)

Organism: Homo sapiens
Source: TransmiR v3, literature

Activated microRNAs (4):
- hsa-let-7d: HEK-293T, Luciferase reporter assay; PMID 30089112
- hsa-mir-126: HEK-293T, Luciferase reporter assay; PMID 30089112
- hsa-mir-155: HEK-293T, Luciferase reporter assay; PMID 30089112
- hsa-mir-221: HEK-293T, Luciferase reporter assay; PMID 30089112
